Organism: Drosophila melanogaster
Source: Gene Ontology annotations
Aspect: biological process
Evidence codes: IBA biological aspect of ancestor

Genes annotated directly (1):
- Rtel1 (Regulator of telomere elongation helicase 1): involved in, IBA

GO term: negative regulation of t-circle formation
Any process that stops, prevents or reduces the frequency, rate or extent of t-circle formation.
Identifier: GO:1904430
Synonyms: down regulation of t-circle formation; down regulation of telomeric circle formation; down-regulation of t-circle formation; down-regulation of telomeric circle formation; downregulation of t-circle formation; downregulation of telomeric circle formation
Parent terms: is a negative regulation of DNA metabolic process; is a negative regulation of cellular component organization; is a regulation of t-circle formation
Regulates: negatively regulates t-circle formation
